acrosome assembly
Danio rerio, Gene Ontology annotations

The formation of the acrosome from the spermatid Golgi.

Identifier: GO:0001675
Synonyms: acrosome formation
Parent terms: is a developmental process involved in reproduction; is a cellular component assembly involved in morphogenesis; is a cellular process involved in reproduction in multicellular organism; is a secretory granule organization; is a organelle assembly; part of spermatid development
Aspect: biological process
Evidence codes: IBA biological aspect of ancestor

Genes annotated directly: involved in, IBA (4):
- agfg1a (ArfGAP with FG repeats 1a)
- agfg1b (ArfGAP with FG repeats 1b)
- ccdc136b (coiled-coil domain containing 136b)
- slmapb (sarcolemma associated protein b)
